Organism: Homo sapiens
Source: ChEA3 tissue library, lung
Content: genes co-expressed with the factor in samples of this tissue

Co-expressed genes (300):
GAGE10, MAGEA4, GAGE12F, GAGE12G, GAGE2E, GAGE1, GAGE2A, TDRD12, GAGE12J, H2AB3, MAGEA5P, RNF138P2, NKX2-6, RHOXF2, PASD1, CSAG1, LIN28B, SALL3, H2AB2, CSAG3, MAGEA2, USP24P1, AK4P3, MAGEA12, PHF2P2,
SMG9, TPTE, HNRNPUL1, ELOBP2, MAGEA1, RFLNA, CES1, CSAG4, SLC6A2, CTAG1B, MAGEA6, GTSF1, CTD-2085J24.5, CTAG1A, AC011998.4, RP11-588L15.1, RP11-789L4.1, MAGEA3, RP11-12A20.11, RP11-424C20.2, ERCC2, NKX3-2, KRTAP5-9, RP11-335F8.2, FOXM1,
BARHL2, YWHAEP1, OR3A2, TP53, RP11-718B12.5, JADE2, CES1P2, MAGEA2B, GAGE13, PRDM13, GTF2IP5, IMPDH1P6, NF1P8, PKN3, NFYAP1, CTD-2571L23.9, RP11-402P6.9, FAR2P4, GAGE12C, GAGE12D, AC015977.5, RPL17P41, KRT18P19, GPR158, RP11-411B10.5,
RP11-30H9.1, DSCR4, PHC1P1, CT47A6, GRAMD1B, DRAP1, MCM7, LDHAL6FP, RAC1P9, AC073869.2, CSAG2, GTF2IP9, SLC26A2, LMNB2, IRAK1, GS1-600G8.4, HOXC8, AXL, FAM9C, RP11-134E15.1, FOXD1, SYCE1, GTF2IP22, MED15P7, CTC-360G5.8,
NKX2-4, CYCSP52, TACC3, LVRN, KIF4A, ZDHHC23, ESPL1, GOLGA8DP, CCNYL1, CARS1P2, NSD2, CDC20P1, RP11-767N6.2, ST3GAL4, CDCA4, PABPC1, RASGEF1C, MAGEA10, RHOXF2B, WDR62, SAMD4B, ATP5F1B, RUMY2, GTF2IP14, TYMS,
UBE2SP1, NCAPD2, RP11-402P6.12, NBPF6, RP13-1032I1.10, TPX2, PCDHGA3, R3HDM1, ATXN3L, MAEA, VIRMA, NOC2LP1, CTC-470C15.1, MKRN3, MDC1, RPL6P12, RFPL4B, PWP2, B4GALT6, SEPTIN14P8, NR2E1, WNK3, XXBAC-B562F10.12, VGLL2, GRAMD4P8,
XPO5, NUP188, CTD-3107M8.2, RIPPLY2, IL31RA, ZC3H18, CKAP2L, RP11-364B14.3, TOMM40, RP11-530A18.1, CTAG2, OSGIN1, AC104131.1, RP11-73M18.2, WFDC12, FGD1, WFDC5, RNF26, DSCR8, RP11-397J20.1, TRAF3, FNTAP1, RFWD3, PEX12P1, MICB,
SLC25A15P5, UBA2, RP11-834C11.12, PCDHB6, CDC25A, KRT80, GS1-257G1.1, RP11-288C17.1, YBX2, INA, RP11-261B23.1, TWF1, PSMD8, BMP7, DCAF4, NTSR1, LAPTM4B, PAF1, RP11-578F21.3, ELFN1, HMGN2P6, MGAT2P1, SUPT5H, EEF2, OBP2A,
OR8A1, SLC10A4, TAF6, RP11-10K17.3, RP11-805F19.4, RP11-728C8.1, RP13-278H16.2, HNRNPUP1, MED15P4, LANCL1, FBL, MYO18B, HNRNPA1P13, NCAPD3, HIRA, PAK4, POM121L2, TMEM74, XRCC3, LRRC20, RP11-499O7.4, MDH2, FTLP12, SLC27A6, CCNYL2,
MAPKAP1, HMGA1, RACGAP1, ARPC1A, LHX2, VGF, KIF18B, RP11-1281K21.3, GTSE1, BNIP3P40, CPS1, MTA3, HSP90AA1, RP11-134F2.7, TCOF1, DHX16, PHF19, LETM1, MTFR1, LARP1, RPL5P3, KRT8P8, RP11-848P1.7, LETM1P2, SENP1,
BUB1B, CHAF1A, FOSL1, ATP5MF-PTCD1, DMWD, KIAA1549L, CDH10, SPACA3, RP11-433A19.2, FBXW11P1, MAP2, SMPD4, ZNF45, HMGN2P3, MCTS2, NXF2B, POM121, RP11-116O11.2, HMGA2, AC016831.6, TEX15, MKI67P1, AC006987.4, NEMP1, NONO,
CDC45, GART, CIZ1, CKAP2, EIF4H, POM121C, HOXC6, LRRC42, RP11-568K15.2, DHFR, MCM4, NF1P10, SINHCAFP1, DYNC2I2, NCAPG, CCNA2, HMSD, EIF3C, MYBL2, POLR1G, RPRM, RP13-279N23.2, UBE2K, PCLO, PRDX1

Transcription factor: SOHLH2 (spermatogenesis and oogenesis specific basic helix-loop-helix 2)
